Organism: Canis lupus familiaris
Source: Gene Ontology annotations
Aspect: biological process
Evidence codes: IEA electronic annotation

Genes annotated directly: involved in, IEA (13):
- DLL4 (delta like canonical Notch ligand 4)
- DAB2IP (DAB2 interacting protein)
- ADGRB1 (adhesion G protein-coupled receptor B1)
- STC1 (stanniocalcin 1)
- GDF2 (growth differentiation factor 2)
- THBS1 (thrombospondin 1)
- APOE (apolipoprotein E)
- DNAJA4 (DnaJ heat shock protein family (Hsp40) member A4)
- PATZ1 (POZ/BTB and AT hook containing zinc finger 1)
- SP100 (SP100 nuclear antigen)
- APOH (apolipoprotein H)
- BMP10 (bone morphogenetic protein 10)
- KRIT1 (KRIT1 ankyrin repeat containing)

Further genes annotated to more specific terms (17):
ANGPT2, ANGPT4, ATP2B4, CXCL13, HMGB1, ITGB1BP1, MEOX2, MMRN1, MMRN2, NOTCH1, PDCD10, RGCC, SPRED1, TBXA2R, TGFB1, TNF, VASH1

GO term: negative regulation of endothelial cell migration
Any process that decreases the rate, frequency, or extent of the orderly movement of an endothelial cell into the extracellular matrix to form an endothelium.
Identifier: GO:0010596
Parent terms: is a regulation of endothelial cell migration; is a negative regulation of cell migration
Regulates: negatively regulates endothelial cell migration
Child terms with annotated genes: negative regulation of blood vessel endothelial cell migration (19); negative regulation of endothelial cell chemotaxis (2)
